GO term: protein targeting to lysosome
Species: Gallus gallus
Database: Gene Ontology annotations
Description: The process of directing proteins towards the lysosome using signals contained within the protein.
Identifier: GO:0006622
Synonyms: protein-lysosome targeting
Parent terms: is a protein targeting to vacuole; is a lysosomal transport; is a protein localization to lysosome
Child terms with annotated genes: N-glycan processing to lysosome (1); protein targeting to lysosome involved in chaperone-mediated autophagy (3)
Aspect: biological process
Evidence codes: IBA biological aspect of ancestor; IEA electronic annotation

Genes annotated directly (5):
- SCARB2 (scavenger receptor class B member 2): involved in, IBA; IEA
- ZFYVE16 (zinc finger FYVE-type containing 16): involved in, IBA
- IGF2R (insulin like growth factor 2 receptor): involved in, IBA
- M6PR (mannose-6-phosphate receptor, cation dependent): involved in, IEA; IBA
- SORL1 (sortilin related receptor 1): involved in, IBA; IEA

Genes annotated directly: involved in, IEA (11):
- AP4M1 (adaptor-related protein complex 4, mu 1 subunit)
- GCC2 (GRIP and coiled-coil domain containing 2)
- GGA3 (golgi associated, gamma adaptin ear containing, ARF binding protein 3)
- HGS (hepatocyte growth factor-regulated tyrosine kinase substrate)
- LAPTM5 (lysosomal protein transmembrane 5)
- NEDD4 (NEDD4 E3 ubiquitin protein ligase)
- RAB7A (RAB7A, member RAS oncogene family)
- SNX16 (sorting nexin 16)
- VPS4A (vacuolar protein sorting 4 homolog A)
- VPS53 (VPS53 subunit of GARP complex)
- VPS54 (VPS54 subunit of GARP complex)

Further genes annotated to more specific terms (4):
LAMP2 HSPA8 CLU GNPTAB
